Relations of Homo sapiens FAM98B in curated interaction databases, through Pathway Commons

FAM98B interacts with ACE2 (BioGRID) [PMID 36057605]; ACTR2 (BioGRID) [PMID 26344197]; ANGEL2 (BioGRID) [PMID 24981860]; ARHGDIA (BioGRID) [PMID 26344197]; ATG16L1 (BioGRID) [PMID 30196744]; BAP1 (BioGRID) [PMID 35446349]; BCKDK (IntAct/BioGRID) [PMID 17353931]; BMI1 (BioGRID) [PMID 24457600]; BRD4 (BioGRID) [PMID 32416067]; BRD7 (BioGRID) [PMID 30940648]; C2orf49 (BioGRID) [PMID 22939629, 33961781, 35831314]; CAND1 (IntAct/BioGRID) [PMID 21145461]; CCNF (BioGRID) [PMID 36114006]; CD81 (BioGRID) [PMID 23463506]; CFTR (IntAct) [PMID 36012204]; COPS5 (IntAct/BioGRID) [PMID 21145461]; CUL3 (IntAct/BioGRID) [PMID 21145461]; CYLD (BioGRID) [PMID 27591049]; DDRGK1 (BioGRID) [PMID 32807901]; DDX1 (IntAct/BioGRID) [PMID 22939629, 24608264, 26344197, 33961781, 35831314]; DISC1 (IntAct) [PMID 31413325]; DLD (IntAct/BioGRID) [PMID 29128334]; EEF1A1 (BioGRID) [PMID 26344197]; EFTUD2 (BioGRID) [PMID 28515276]; EGLN1 (BioGRID) [PMID 35831314].
FAM98B interacts with EHD1 (BioGRID) [PMID 26344197]; EIF4H (BioGRID) [PMID 26344197]; FAM98A (IntAct) [PMID 28040436]; FBXW7 (BioGRID) [PMID 33658012]; FNDC3A (BioGRID) [PMID 32963011]; GORASP2 (BioGRID) [PMID 26344197]; HABP4 (BioGRID) [PMID 28695742]; HNRNPA1 (BioGRID) [PMID 25324306]; HSF1 (BioGRID) [PMID 36339263]; HSPA1A (BioGRID) [PMID 32687490]; HSPA1B (BioGRID) [PMID 32687490]; HSPA7 (BioGRID) [PMID 32687490]; HSPA8 (BioGRID) [PMID 32687490]; IDE (BioGRID) [PMID 26344197]; ITFG1 (BioGRID) [PMID 25437307]; JUN (IntAct) [PMID 25609649]; KIF14 (BioGRID) [PMID 31586073]; LRRK2 (IntAct) [PMID 31046837]; MAPKAPK3 (BioGRID) [PMID 35831314]; MAPT (IntAct) [PMID 26269332, 35063084]; MCM2 (BioGRID) [PMID 25963833]; MIR106A (BioGRID) [PMID 28431233]; MIR10B (BioGRID) [PMID 28431233]; MIR138-1 (BioGRID) [PMID 28431233]; MIR141 (BioGRID) [PMID 28431233].
FAM98B interacts with MIR16-1 (BioGRID) [PMID 28431233]; MIR18B (BioGRID) [PMID 28431233]; MIR199A2 (BioGRID) [PMID 28431233]; MIR200B (BioGRID) [PMID 28431233]; MIR200C (BioGRID) [PMID 28431233]; MIR205 (BioGRID) [PMID 28431233]; MIR222 (BioGRID) [PMID 28431233]; MIR34A (BioGRID) [PMID 28431233]; MIR7-3 (BioGRID) [PMID 28431233]; MIR9-1 (BioGRID) [PMID 28431233]; MIRLET7A1 (BioGRID) [PMID 28431233]; MIRLET7A2 (BioGRID) [PMID 28431233]; MIRLET7E (BioGRID) [PMID 28431233]; MIRLET7F1 (BioGRID) [PMID 28431233]; MIRLET7F2 (BioGRID) [PMID 28431233]; MIRLET7G (BioGRID) [PMID 28431233]; MOV10 (BioGRID) [PMID 22658674]; MYC (BioGRID) [PMID 35013218, 36424410]; MYCN (BioGRID) [PMID 35013218]; NR2C2 (BioGRID) [PMID 30463901]; NTRK1 (BioGRID) [PMID 25921289]; NXF1 (BioGRID) [PMID 22658674]; PAFAH1B2 (BioGRID) [PMID 26344197]; PAK4 (IntAct) [PMID 29100370]; PHB1 (BioGRID) [PMID 27025967].
FAM98B interacts with PLEKHA4 (BioGRID) [PMID 31091453]; PPP1R8 (BioGRID) [PMID 26344197]; PRKAB1 (IntAct) [PMID 17353931]; PRKD2 (BioGRID) [PMID 30652415]; PRKN (BioGRID) [PMID 35256949, 35509820]; PRMT1 (IntAct/BioGRID) [PMID 28040436, 34728620]; PRMT8 (BioGRID) [PMID 24981860]; RAF1 (BioGRID) [PMID 36244648]; RECQL4 (BioGRID) [PMID 29229926]; RIOK1 (BioGRID) [PMID 21081503]; RNPEP (BioGRID) [PMID 26344197]; RTCB (IntAct/DIP/BioGRID) [PMID 22939629, 24608264, 24870230, 26344197, 30833792, 35271311 and 1 more]; RTRAF (IntAct/BioGRID) [PMID 22939629, 24608264, 26344197, 30021884]; SERBP1 (BioGRID) [PMID 28695742]; SGK1 (IntAct) [PMID 17353931]; SPOP (BioGRID) [PMID 32905556]; TIMM44 (BioGRID) [PMID 35831314]; TIPARP (BioGRID) [PMID 35439318]; TP53BP1 (IntAct/BioGRID) [PMID 29656893]; TRIM25 (BioGRID) [PMID 26344197]; TRIM29 (BioGRID) [PMID 35831314]; TRIM67 (BioGRID) [PMID 36215168]; TXN2 (BioGRID) [PMID 26344197]; UFL1 (BioGRID) [PMID 32807901]; VARS1 (BioGRID) [PMID 26344197].
FAM98B interacts with WDR5 (BioGRID) [PMID 33022573]; XPO1 (BioGRID) [PMID 26673895]; YOD1 (BioGRID) [PMID 26344197]; ZBTB8OS (IntAct/DIP) [PMID 24870230]; ZRANB1 (BioGRID) [PMID 35944360].
FAM98B is affected by manganese(2+) (IntAct) [PMID 14681455, 21311021, 24608264, 24870230].
FAM98B is in a complex with C2orf49 (IntAct/CORUM) [PMID 14681455, 21311021, 24608264, 24870230]; DDX1 (IntAct/CORUM) [PMID 14681455, 21311021, 24608264, 24870230]; FAM98A (IntAct) [PMID 14681455, 21311021, 24608264, 24870230]; RTCB (IntAct/CORUM) [PMID 14681455, 21311021, 24608264, 24870230]; RTRAF (IntAct/CORUM) [PMID 14681455, 21311021, 24608264, 24870230]; ZBTB8OS (IntAct) [PMID 14681455, 21311021, 24608264, 24870230].